Organism: Sus scrofa
Source: Gene Ontology annotations
Aspect: molecular function
Evidence codes: IEA electronic annotation

Genes annotated directly: enables, IEA (4):
HACD4, HACD2, HACD3, HACD1

GO term: very-long-chain (3R)-3-hydroxyacyl-CoA dehydratase activity
Catalysis of the reaction: a very-long-chain (3R)-3-hydroxyacyl-CoA = H2O + a very-long-chain (2E)-enoyl-CoA. This reaction is the third (dehydration) step of the four-step fatty acid elongation cycle in the endoplasmic reticulum that extends fatty acids of C-16 or longer with an additional 2-C unit.
Identifier: GO:0102158
Synonyms: very-long-chain 3-hydroxyacyl-CoA dehydratase activity
Parent terms: is a (2E)-enoyl-CoA hydratase activity
